# hexose transmembrane transport

Organism: Escherichia coli K-12
Source: Gene Ontology annotations
Aspect: biological process
Evidence codes: IEA electronic annotation

The process in which hexose is transported across a membrane. Hexoses are aldoses with a chain of six carbon atoms in the molecule.

Genes annotated directly (1):
- rhaT (rhamnose/lyxose:H(+) symporter): involved in, IEA

Complexes and other annotated entities (1):
- Glucose-specific enzyme II complex: involved in, IEA

Further genes annotated to more specific terms (33):
agaD, alsA, alsB, alsC, araE, fruA, fruB, frvA, frvB, frwB, frwC, frwD, fryB, fucP, galP, malX, manX, manY, manZ, mglA, mglB, mglC, mngA, ompL, ptsA,
ptsG, setA, setB, setC, yjfF, ytfQ, ytfR, ytfT

Identifier: GO:0008645
Parent terms: is a monosaccharide transmembrane transport
Child terms with annotated genes: D-allose transmembrane transport (3); fructose transmembrane transport (14); fucose transmembrane transport (2); galactose transmembrane transport (7); mannose transmembrane transport (4); rhamnose transmembrane transport (1); hexose import across plasma membrane (16); D-glucose transmembrane transport (8)
